microRNA set: GO2000774 positive regulation of cellular senescence
Species: Mus musculus
Database: miEAA, miRWalk GO mature

microRNAs (9):
- mmu-miR-449a-5p
- mmu-miR-31-5p
- mmu-miR-9-5p
- mmu-miR-93-5p
- mmu-miR-199a-5p
- mmu-miR-34a-5p
- mmu-miR-7b-5p
- mmu-miR-196a-5p
- mmu-miR-195a-5p
